# PMC11952327-media-1.pdf-11-ENSG00000196812_ZSCAN16

Organism: Homo sapiens
Source: Harmonizome dataset Rummagene Transcription Factor Associations 2026
Set type: transcription factor
Association: gene-transcription factor associations from automated text-mining of biomedical literature
Measurement: association by text-mining

Genes (37):
- ACBD6 (acyl-CoA binding domain containing 6)
- BICDL1 (BICD family like cargo adaptor 1)
- CEL (carboxyl ester lipase)
- DDX51 (DEAD-box helicase 51)
- DNAJB4 (DnaJ heat shock protein family (Hsp40) member B4)
- FGFBP3 (fibroblast growth factor binding protein 3)
- GYG2 (glycogenin 2)
- ING4 (inhibitor of growth family member 4)
- KANSL1L (KAT8 regulatory NSL complex subunit 1 like)
- LMBRD2 (LMBR1 domain containing 2)
- LUC7L (LUC7 like)
- NBPF1 (NBPF member 1)
- NEDD9 (neural precursor cell expressed, developmentally down-regulated 9)
- OSTM1 (osteoclastogenesis associated transmembrane protein 1)
- P2RY11 (purinergic receptor P2Y11)
- P3H3 (prolyl 3-hydroxylase 3)
- RAB9B (RAB9B, member RAS oncogene family)
- RABIF (RAB interacting factor)
- RASGEF1B (RasGEF domain family member 1B)
- RELB (RELB proto-oncogene, NF-kB subunit)
- SEC61A2 (SEC61 translocon subunit alpha 2)
- SLC1A4 (solute carrier family 1 member 4)
- SLC38A10 (solute carrier family 38 member 10)
- SLC38A6 (solute carrier family 38 member 6)
- SLX4IP (SLX4 interacting protein)
- SOCS2 (suppressor of cytokine signaling 2)
- SORBS2 (sorbin and SH3 domain containing 2)
- SOX9 (SRY-box transcription factor 9)
- SPTAN1 (spectrin alpha, non-erythrocytic 1)
- ST6GALNAC5 (ST6 N-acetylgalactosaminide alpha-2,6-sialyltransferase 5)
- TESK1 (testis associated actin remodelling kinase 1)
- THAP10 (THAP domain containing 10)
- TMEM184C (transmembrane protein 184C)
- YIPF4 (Yip1 domain family member 4)
- ZNF341 (zinc finger protein 341)
- ZNF596 (zinc finger protein 596)
- ZNF771 (zinc finger protein 771)

Study: PMC11952327
